Compounds and their targets, DGIdb
Organism: Homo sapiens

N,N-methylenebis-2-phenylacetamide and benzenesulfonamide derivative 2: CNR1 (TTD); CNR2 (TTD)
Phytocannabinoid/aminoalkylindole derivative 1: CNR1 (TTD); CNR2 (TTD)
V24343: CNR1 (TdgClinicalTrial)
AVE-1625: CNR1 (TdgClinicalTrial)
KN38-7271: CNR1 (TdgClinicalTrial); CNR2 (TdgClinicalTrial)
MRI-1867: CNR1 (agonist; GuideToPharmacology)
AM841: CNR1 (agonist; GuideToPharmacology)
AM11542: CNR1 (agonist; GuideToPharmacology)
OLORINAB: CNR1 (agonist; GuideToPharmacology); CNR2 (agonist; ChEMBL, GuideToPharmacology, TTD)
BAY-593074: CNR1 (agonist; GuideToPharmacology); CNR2 (agonist; GuideToPharmacology)
MDMB-FUBINACA: CNR1 (agonist; GuideToPharmacology); CNR2 (agonist; GuideToPharmacology)
TARANABANT: CNR1 (inhibitor, inverse agonist; ChEMBL, DTC, GuideToPharmacology, TdgClinicalTrial); CNR2 (agonist; DTC, GuideToPharmacology)
DRINABANT: CNR1 (inhibitor; ChEMBL)
AZD2207: CNR1 (inhibitor; ChEMBL)
OTENABANT: CNR1 (inhibitor; ChEMBL, GuideToPharmacology)
IBIPINABANT: CNR1 (inhibitor; ChEMBL, GuideToPharmacology); CNR2 (inhibitor; GuideToPharmacology)
SURINABANT: CNR1 (inhibitor; ChEMBL, GuideToPharmacology, TTD, TdgClinicalTrial); CNR2 (inhibitor; GuideToPharmacology)
AM6538: CNR1 (inhibitor; GuideToPharmacology)
COMPOUND 70 [PMID: 26161824]: CNR1 (inhibitor; GuideToPharmacology)
AM6545: CNR1 (inhibitor; GuideToPharmacology)
PF-514273: CNR1 (inhibitor; GuideToPharmacology)
VCE-004.3: CNR1 (inhibitor; GuideToPharmacology); CNR2 (agonist; GuideToPharmacology); PPARG (agonist; GuideToPharmacology)
JD5037: CNR1 (inhibitor; GuideToPharmacology, TTD)
TM38837: CNR1 (inhibitor; GuideToPharmacology, TTD, TdgClinicalTrial); CNR2 (inhibitor; GuideToPharmacology)
GAT211: CNR1 (modulator; GuideToPharmacology)
ORG27569: CNR1 (modulator; GuideToPharmacology)
GAT100: CNR1 (modulator; GuideToPharmacology)
NIMACIMAB: CNR1 (negative modulator; ChEMBL)
FERRUGINENE C: CNR2 (DTC)
N-[6-(4-CHLOROPHENYL)-7-(2,4-DICHLOROPHENYL)-2,2-DIMETHYL-3,4-DIHYDRO-2H-PYRANO[2,3-B]PYRIDINE-4-YL]-4,4,4-TRIFLUORO-3-HYDROXYBUTANAMIDE (DIASTEREOMERIC MIX): CNR2 (DTC); CNR1 (DTC)
Research programme: small molecule therapeutics, Boehringer Ingelheim: CNR2 (TTD)
842166X: CNR2 (TTD)
KHK-6188: CNR2 (TTD)
1,3,5-triazine derivative 1: CNR2 (TTD)
Isoquinoline derivative 1: CNR2 (TTD)
Isoquinoline derivative 2: CNR2 (TTD)
N,N-methylenebis-2-phenylacetamide and benzenesulfonamide derivative 1: CNR2 (TTD)
PMID27215781-Compound-28: CNR2 (TTD)
Isoquinoline derivative 3: CNR2 (TTD)
PMID27215781-Compound-11: CNR2 (TTD)
